# positive regulation of granulocyte differentiation

Organism: Homo sapiens
Source: Harmonizome dataset GO Biological Process Annotations
Set type: biological process
Association: gene-biological process associations from curated gene annotations
Measurement: association by literature curation

Any process that activates or increases the frequency, rate or extent of granulocyte differentiation. (Gene Ontology, GO_0030854)

Genes (8):
- IL5 (interleukin 5)
- LEF1 (lymphoid enhancer binding factor 1)
- IKZF1 (IKAROS family zinc finger 1)
- TESC (tescalcin)
- HAX1 (HCLS1 associated protein X-1)
- OGT (O-linked N-acetylglucosamine (GlcNAc) transferase)
- RUNX1 (RUNX family transcription factor 1)
- KMT2E (lysine methyltransferase 2E (inactive))

Link: http://amigo.geneontology.org/amigo/term/GO:0030854
